GO term: negative regulation of extrinsic apoptotic signaling pathway via death domain receptors
Species: Macaca mulatta
Database: Gene Ontology annotations
Description: Any process that stops, prevents or reduces the frequency, rate or extent of extrinsic apoptotic signaling pathway via death domain receptors.
Identifier: GO:1902042
Synonyms: down regulation of extrinsic apoptotic signaling pathway via death domain receptors; down-regulation of extrinsic apoptotic signaling pathway via death domain receptors; downregulation of extrinsic apoptotic signaling pathway via death domain receptors
Parent terms: is a regulation of extrinsic apoptotic signaling pathway via death domain receptors; is a negative regulation of extrinsic apoptotic signaling pathway
Regulates: negatively regulates extrinsic apoptotic signaling pathway via death domain receptors
Child terms with annotated genes: negative regulation of TRAIL-activated apoptotic signaling pathway (1)
Aspect: biological process
Evidence codes: IBA biological aspect of ancestor; IEA electronic annotation

Genes annotated directly (4):
- PEA15 (proliferation and apoptosis adaptor protein 15): involved in, IEA; IBA
- RFFL (ring finger and FYVE like domain containing E3 ubiquitin protein ligase): involved in, IBA; IEA
- RNF34 (ring finger protein 34): involved in, IEA; IBA
- TMBIM1 (transmembrane BAX inhibitor motif containing 1): involved in, IBA; IEA

Genes annotated directly: involved in, IEA (13):
- RAD51D (RAD51 paralog D)
- SFRP2 (secreted frizzled related protein 2)
- ICAM1 (intercellular adhesion molecule 1)
- FGG (fibrinogen gamma chain)
- GPX1 (glutathione peroxidase 1)
- FGB (fibrinogen beta chain)
- SERPINE1 (serpin family E member 1)
- HMOX1 (heme oxygenase 1)
- DDX3X (DEAD-box helicase 3 X-linked)
- FGA (fibrinogen alpha chain)
- GSK3B (glycogen synthase kinase 3 beta)
- TNFAIP3 (TNF alpha induced protein 3)
- BRCA1 (BRCA1 DNA repair associated)

Genes annotated directly: involved in, IBA (5):
- LOC114669859
- CASP8 (caspase 8)
- FAIM (Fas apoptotic inhibitory molecule)
- FAIM2 (Fas apoptotic inhibitory molecule 2)
- LOC708234

Further genes annotated to more specific terms (1):
PARK7
